# MYOD1

Organism: Homo sapiens
Source: Harmonizome dataset Pathway Commons Protein-Protein Interactions
Set type: interacting protein
Association: protein-protein associations from low-throughput or high-throughput protein-protein interaction data
Measurement: association by data aggregation

myogenic differentiation 1. This gene encodes a nuclear protein that belongs to the basic helix-loop-helix family of transcription factors and the myogenic factors subfamily. It regulates muscle cell differentiation by inducing cell cycle arrest, a prerequisite for myogenic initiation. The protein is also involved in muscle regeneration. It activates its own transcription which may stabilize commitment to myogenesis. [provided by RefSeq, Jul 2008] (NCBI Entrez Gene Database, 4654)

Genes (86):
- AKAP19 (A-kinase anchoring protein 19)
- ASCL3 (achaete-scute family bHLH transcription factor 3)
- BHLHA15 (basic helix-loop-helix family member a15)
- BHLHE40 (basic helix-loop-helix family member e40)
- BHLHE41 (basic helix-loop-helix family member e41)
- BTG1 (BTG anti-proliferation factor 1)
- CALM1 (calmodulin 1)
- CAND2 (cullin associated and neddylation dissociated 2 (putative))
- CARM1 (coactivator associated arginine methyltransferase 1)
- CBFB (core-binding factor subunit beta)
- CBX1 (chromobox 1)
- CDC34 (cell division cycle 34, ubiquitin conjugating enzyme)
- CDK2 (cyclin dependent kinase 2)
- CDK4 (cyclin dependent kinase 4)
- CDKN1C (cyclin dependent kinase inhibitor 1C)
- CIB2 (calcium and integrin binding family member 2)
- CREB1 (cAMP responsive element binding protein 1)
- CREBBP (CREB binding lysine acetyltransferase)
- CSRP3 (cysteine and glycine rich protein 3)
- DDX5 (DEAD-box helicase 5)
- ELSPBP1 (epididymal sperm binding protein 1)
- EP300 (EP300 lysine acetyltransferase)
- ESR1 (estrogen receptor 1)
- ESR2 (estrogen receptor 2)
- EZH2 (enhancer of zeste 2 polycomb repressive complex 2 subunit)
- H3C2 (H3 clustered histone 2)
- HAND1 (heart and neural crest derivatives expressed 1)
- HDAC1 (histone deacetylase 1)
- HEY1 (hes related family bHLH transcription factor with YRPW motif 1)
- HSP90AA1 (heat shock protein 90 alpha family class A member 1)
- ID1 (inhibitor of DNA binding 1)
- ID2 (inhibitor of DNA binding 2)
- ID3 (inhibitor of DNA binding 3)
- ID4 (inhibitor of DNA binding 4)
- IFRD1 (interferon related developmental regulator 1)
- JUN (Jun proto-oncogene, AP-1 transcription factor subunit)
- KAT2B (lysine acetyltransferase 2B)
- KAT5 (lysine acetyltransferase 5)
- KPNA3 (karyopherin subunit alpha 3)
- MAX (MYC associated transcriptional regulator X)
- MDFI (MyoD family inhibitor)
- MEF2A (myocyte enhancer factor 2A)
- MEF2C (myocyte enhancer factor 2C)
- MEIS1 (Meis homeobox 1)
- MOS (MOS proto-oncogene, serine/threonine kinase)
- MYOCD (myocardin)
- NCOR1 (nuclear receptor corepressor 1)
- NCOR2 (nuclear receptor corepressor 2)
- NR2F2 (nuclear receptor subfamily 2 group F member 2)
- NUPR1 (nuclear protein 1, transcriptional regulator)
- PABPN1 (poly(A) binding protein nuclear 1)
- PAX7 (paired box 7)
- PBX1 (PBX homeobox 1)
- PHB1 (prohibitin 1)
- PHB2 (prohibitin 2)
- PKNOX1 (PBX/knotted 1 homeobox 1)
- POLR2G (RNA polymerase II subunit G)
- PPARGC1A (PPARG coactivator 1 alpha)
- PRKCA (protein kinase C alpha)
- PRMT5 (protein arginine methyltransferase 5)
- PSMD4 (proteasome 26S subunit ubiquitin receptor, non-ATPase 4)
- PSME2 (proteasome activator subunit 2)
- RB1 (RB transcriptional corepressor 1)
- RORA (RAR related orphan receptor A)
- RUNX1 (RUNX family transcription factor 1)
- RXRA (retinoid X receptor alpha)
- SETD3 (SET domain containing 3, actin N3(tau)-histidine methyltransferase)
- SETD7 (SET domain containing 7, histone lysine methyltransferase)
- SIRT1 (sirtuin 1)
- SIRT2 (sirtuin 2)
- SMAD3 (SMAD family member 3)
- SMAD4 (SMAD family member 4)
- SMAD7 (SMAD family member 7)
- SMARCA4 (SWI/SNF related BAF chromatin remodeling complex subunit ATPase 4)
- SMARCD3 (SWI/SNF related BAF chromatin remodeling complex subunit D3)
- SNW1 (SNW domain containing 1)
- SP1 (Sp1 transcription factor)
- SRF (serum response factor)
- STAT3 (signal transducer and activator of transcription 3)
- SUV39H1 (SUV39H1 histone lysine methyltransferase)
- TCF3 (transcription factor 3)
- TCF4 (transcription factor 4)
- TRIM27 (tripartite motif containing 27)
- TSC22D3 (TSC22 domain family member 3)
- TWIST1 (twist family bHLH transcription factor 1)
- UBC (ubiquitin C)

Link: http://www.ncbi.nlm.nih.gov/gene/4654
